OR6C4 (Homo sapiens): relations recorded in curated interaction databases

OR6C4 interacts with ST6GALNAC4 (BioGRID) [PMID 33961781].